# DAB2IP

Organism: Homo sapiens
Source: miEAA, NPInter mature

microRNAs (15):
hsa-miR-1207-3p, hsa-miR-1976, hsa-miR-200b-3p, hsa-miR-200c-3p, hsa-miR-2116-3p, hsa-miR-2117, hsa-miR-26b-3p, hsa-miR-3163, hsa-miR-3189-3p, hsa-miR-323b-3p, hsa-miR-376a-5p, hsa-miR-4273, hsa-miR-429, hsa-miR-517-5p, hsa-miR-92a-1-5p
